# homocarnosine synthase activity (GO:0102102)

Organism: Mus musculus
Source: miEAA, GO Annotations indirect mature

microRNAs (1):
- mmu-miR-1896
